# Frontotemporal Dementia

Organism: Homo sapiens
Source: Enrichr library PhenGenI Association 2021
Set type: genes mapped to variants associated with a trait
Resource: https://www.ncbi.nlm.nih.gov/gap/phegeni

Genes (17):
CTAGE16P, HLA-DRB5, SLC38A10, TMEM184C, NDUFAF8, NECTIN2, HNF1B, UNC13A, GTF2F2P1, LOC730100, DNAJA1P1, TEPSIN, CEP131, HLA-DRB9, RAB38, WASHC5, ZCCHC24
